Organism: Homo sapiens
Source: miEAA, NPInter mature

microRNAs (3):
- hsa-miR-202-3p
- hsa-miR-542-3p
- hsa-miR-188-3p

microRNA set: MOK
